Organism: Homo sapiens
Source: DIANA-TarBase v9 (part 1 of 2)

Targets supported by Chimeric fragments (37):
SLFN11 KBTBD8 BCL2L12 PRMT6 H4C13 TP53BP2 SLC25A28 MOSPD1 PMAIP1 TLCD5 ANKRD13C MB21D2 JUN TRIM71 WASHC4 ANKRD40 ZFP62 UBE2T ATP5MF ZSCAN12 NOCT MAFK DLG5 RFK ATRAID
ACBD5 LEF1 ATP6V1B2 NEFL NHLRC3 LRRC42 GTF2A2 PRDX3 BET1 B2M ZNF264 ZMYM1

Targets supported by Chimeric fragments, HITS-CLIP (26):
AP1G1, ATF7IP, BLOC1S5-TXNDC5, CDK5R1, COIL, DBR1, DUT, FAM135A, FOXC1, JAK2, LRIG2, MTF2, NOL11, RANBP6, RPS6KA3, SESN3, SLC11A2, TMEM167B, TMEM209, TRMT5, TSC22D3, UTP14C, YTHDF1, YTHDF3, ZNF711,
ZNHIT6

Targets supported by Chimeric fragments, HITS-CLIP, Microarrays, PAR-CLIP (1):
- ELOA (elongin A)

Targets supported by Chimeric fragments, HITS-CLIP, PAR-CLIP (58):
- AGO2 (argonaute RISC catalytic component 2)
- ANP32B (acidic nuclear phosphoprotein 32 family member B)
- ARHGAP5 (Rho GTPase activating protein 5)
- ARPP19 (cAMP regulated phosphoprotein 19)
- ATL2 (atlastin GTPase 2)
- ATP11A (ATPase phospholipid transporting 11A)
- ATP2A2 (ATPase sarcoplasmic/endoplasmic reticulum Ca2+ transporting 2)
- ATXN2L (ataxin 2 like)
- BTBD3 (BTB domain containing 3)
- CALM1 (calmodulin 1)
- CDCA2 (cell division cycle associated 2)
- CELF1 (CUGBP Elav-like family member 1)
- CLTC (clathrin heavy chain)
- CNOT6 (CCR4-NOT transcription complex subunit 6)
- CREBRF (CREB3 regulatory factor)
- E2F3 (E2F transcription factor 3)
- ELK4 (ETS transcription factor ELK4)
- FBXO30 (F-box protein 30)
- G3BP1 (G3BP stress granule assembly factor 1)
- HOXA10 (homeobox A10)
- IGF2BP3 (insulin like growth factor 2 mRNA binding protein 3)
- ILF2 (interleukin enhancer binding factor 2)
- KIF5B (kinesin family member 5B)
- KLHL15 (kelch like family member 15)
- LATS1 (large tumor suppressor kinase 1)
- LATS2 (large tumor suppressor kinase 2)
- LCOR (ligand dependent nuclear receptor corepressor)
- MAT2A (methionine adenosyltransferase 2A)
- MEGF9 (multiple EGF like domains 9)
- MIER3 (MIER family member 3)
- MOB1A (MOB kinase activator 1A)
- MZT1 (mitotic spindle organizing protein 1)
- NFIB (nuclear factor I B)
- NMT1 (N-myristoyltransferase 1)
- PAPOLA (poly(A) polymerase alpha)
- PDSS1 (decaprenyl diphosphate synthase subunit 1)
- PPP2CA (protein phosphatase 2 catalytic subunit alpha)
- PPP2CB (protein phosphatase 2 catalytic subunit beta)
- REL (REL proto-oncogene, NF-kB subunit)
- SELENON (selenoprotein N)
- SIKE1 (suppressor of IKBKE 1)
- SLC38A2 (solute carrier family 38 member 2)
- SMPDL3A (sphingomyelin phosphodiesterase acid like 3A)
- SOWAHC (sosondowah ankyrin repeat domain family member C)
- SOX4 (SRY-box transcription factor 4)
- SPRED1 (sprouty related EVH1 domain containing 1)
- SRRM2 (serine/arginine repetitive matrix 2)
- TAOK1 (TAO kinase 1)
- TMEM43 (transmembrane protein 43)
- TRRAP (transformation/transcription domain associated protein)
- TSR1 (TSR1 ribosome maturation factor)
- TXNIP (thioredoxin interacting protein)
- UBR4 (ubiquitin protein ligase E3 component n-recognin 4)
- VIM (vimentin)
- ZBTB33 (zinc finger and BTB domain containing 33)
- ZFHX3 (zinc finger homeobox 3)
- ZMYM2 (zinc finger MYM-type containing 2)
- ZRANB2 (zinc finger RANBP2-type containing 2)

Targets supported by Chimeric fragments, HITS-CLIP, PAR-CLIP, qCLASH (3):
ASXL2, TET3, YWHAH

Targets supported by Chimeric fragments, PAR-CLIP (22):
- EIF3L (eukaryotic translation initiation factor 3 subunit L)
- PARP1 (poly(ADP-ribose) polymerase 1)
- LRIF1 (ligand dependent nuclear receptor interacting factor 1)
- SFPQ (splicing factor proline and glutamine rich)
- CREB5 (cAMP responsive element binding protein 5)
- RAP2C (RAP2C, member of RAS oncogene family)
- ADM (adrenomedullin)
- NFATC2IP (nuclear factor of activated T cells 2 interacting protein)
- PRKAA1 (protein kinase AMP-activated catalytic subunit alpha 1)
- LRRC58 (leucine rich repeat containing 58)
- ZNF367 (zinc finger protein 367)
- TMEM35B (transmembrane protein 35B)
- HIC2 (HIC ZBTB transcriptional repressor 2)
- TNRC6A (trinucleotide repeat containing adaptor 6A)
- NDE1 (nudE neurodevelopment protein 1)
- MCM5 (minichromosome maintenance complex component 5)
- TRIM25 (tripartite motif containing 25)
- KIFBP (kinesin family binding protein)
- ZNF703 (zinc finger protein 703)
- CD274 (CD274 molecule)
- ZNF507 (zinc finger protein 507)
- SNRPB (small nuclear ribonucleoprotein polypeptides B and B1)

Targets supported by HITS-CLIP (2558):
ABCA1, ABCA3, ABCB9, ABCE1, ABHD13, ABHD4, ABHD5, ABI2, ABLIM2, ACACA, ACAD11, ACAT1, ACOT9, ACP2, ACP6, ACSF2, ACSF3, ACSL1, ACSL4, ACSS2, ACTA2, ACTL6A, ACTN2, ACTR1A, ACTR1B,
ACTR3, ACVR1, ADAMTS1, ADAMTS12, ADAMTS15, ADAP1, ADARB1, ADCY9, ADD1, ADGRB3, ADGRF5, ADGRL3, ADGRV1, ADH5, ADHFE1, ADISSP, ADK, ADORA1, ADRB2, AFAP1, AFF3, AFG2A, AGGF1, AGO3, AGPAT3,
AGPAT4, AGPAT5, AHCTF1, AHDC1, AHNAK2, AK4, AK6, AKAP10, AKAP12, AKAP17A, AKAP6, AKIRIN2, ALDH18A1, ALDH6A1, ALG13, ALG9, ALKBH3, ALMS1, AMBRA1, AMD1, AMER1, AMER2, AMFR, AMIGO2, AMMECR1L,
AMPH, ANAPC7, ANGPTL1, ANK2, ANKH, ANKHD1, ANKIB1, ANKRD10, ANKRD13A, ANKRD13D, ANKRD18B, ANKRD22, ANKRD27, ANKRD28, ANKRD33B, ANKRD44, ANLN, ANO10, ANO4, ANTXR1, ANXA1, ANXA11, AOX1, AP2A1, AP2A2,
AP2M1, AP3D1, AP4B1, AP4E1, AP5B1, APC2, APH1B, APLF, APLNR, APOB, APOBEC3C, APOH, APOLD1, APOO, APOOL, APP, APPL1, APPL2, AQP4, AQR, ARAF, ARAP2, ARCN1, ARF6, ARFGAP1,
ARFGEF1, ARFGEF2, ARGLU1, ARHGAP11A-SCG5, ARHGAP11B, ARHGAP18, ARHGAP26, ARHGAP28, ARHGAP40, ARHGAP8, ARHGEF17, ARHGEF37, ARHGEF7, ARHGEF9, ARID2, ARID4A, ARID5A, ARL4A, ARL6IP6, ARMC8, ARMC9, ARMCX2, ARMCX3, ARMH3, ARPC1A,
ARPC4, ASB13, ASB2, ASB3, ASB7, ASH1L, ASPHD1, ASPN, ASTN1, ASTN2, ASXL3, ATAD2B, ATE1, ATF1, ATF2, ATG14, ATG2A, ATG4B, ATG4C, ATL1, ATP1A1, ATP1A2, ATP2A3, ATP2B1, ATP2B3,
ATP6AP1, ATP6V0A1, ATP6V0C, ATP6V1A, ATP6V1G2-DDX39B, ATP6V1H, ATP8A1, ATP8A2, ATPAF1, ATPSCKMT, ATRNL1, ATRX, ATXN10, ATXN7, ATXN7L1, ATXN7L3, AUTS2, AVL9, AXIN1, AXIN2, AXL, B3GALNT1, B3GALT2, B4GALT4, BACE1,
BACH2, BAK1, BAMBI, BAP1, BAZ1A, BAZ2B, BBX, BCAS1, BCAT1, BCHE, BCL2, BCL2L1, BCL2L2, BCO1, BCOR, BECN1, BEND4, BEND6, BEX2, BHLHE22, BICD2, BICRA, BICRAL, BIN3, BLM,
BLOC1S2, BLOC1S5, BLVRB, BLZF1, BMI1, BMP2K, BMP6, BMPR1A, BMS1, BNIP3, BOD1L1, BORA, BPNT2, BRCA2, BRD8, BRI3BP, BRINP2, BRSK2, BSN, BST2, BTAF1, BTBD8, BTG3, BTRC, BUB1,
BUD13, BZW1, BZW2, C1orf122, C1orf21, C1orf56, C1QL3, C3orf80, C5, C5orf15, C9orf40, CAB39, CACHD1, CACNA2D1, CACNB2, CACNB4, CACNG5, CAD, CADM2, CADM3, CADM4, CADPS2, CALCOCO2, CALN1, CAMK2G,
CAMKK2, CAMKMT, CAMLG, CAMTA1, CAP2, CAPZA1, CARM1, CARMIL1, CARNMT1, CASC3, CASP4, CASP6, CAT, CBLL1, CBLN1, CBX1, CCAR1, CCDC136, CCDC171, CCDC183, CCDC47, CCDC50, CCDC71L, CCDC80, CCDC82,
CCDC86, CCDC88A, CCN2, CCNC, CCP110, CCPG1, CCSER2, CCT4, CCT6A, CD2AP, CD44, CD47, CD55, CD86, CDAN1, CDC14C, CDC23, CDC25A, CDC27, CDC42BPA, CDC42BPB, CDC42SE2, CDC6, CDC7, CDC73,
CDH11, CDH12, CDH2, CDH20, CDIN1, CDK12, CDK16, CDK17, CDK19, CDKAL1, CDKN2D, CDS1, CDS2, CECR2, CELA3A, CELA3B, CELSR2, CELSR3, CEMIP, CEMIP2, CENPB, CENPI, CENPP, CEP192, CEP350,
CEP43, CEP57L1, CEP68, CEP76, CEP83, CERS1, CETN2, CETN3, CFAP251, CFAP300, CFL2, CFLAR, CH25H, CHCHD5, CHD1, CHGA, CHIC1, CHID1, CHMP1B, CHMP4B, CHMP5, CHN1, CHORDC1, CHRAC1, CHST11,
CHSY1, CHTF8, CHUK, CIAO1, CIB1, CIP2A, CIPC, CISD1, CISD2, CIT, CLASP1, CLCC1, CLCN4, CLIC4, CLIP3, CLIP4, CLOCK, CLPX, CLSTN2, CLSTN3, CLVS2, CMBL, CMKLR2, CMTM4, CNBD2,
CNEP1R1, CNKSR2, CNOT1, CNOT10, CNOT11, CNOT2, CNTNAP1, CNTNAP3B, CNTNAP5, COBLL1, COG2, COG3, COG5, COL12A1, COL14A1, COL1A1, COL1A2, COL21A1, COL4A1, COL4A5, COL5A1, COL6A3, COL8A2, COMMD7, COPA,
COPB1, COPB2, COPG1, COPG2, COPS8, COQ10A, COX19, COX6C, CPA4, CPE, CPEB3, CPED1, CPLANE1, CPNE3, CPT1C, CREB1, CREB3L2, CRELD1, CRIM1, CRYBG3, CSF1, CSGALNACT1, CSGALNACT2, CSNK1D, CSNK2B,
CSRNP1, CSRNP3, CSTF1, CSTF2T, CTBP1, CTBP2, CTIF, CTNNB1, CTNNBIP1, CTNND1, CTNND2, CTPS2, CTRC, CTSB, CTSC, CTSL, CUL1, CUL4A, CUL5, CWC25, CX3CR1, CXCL8, CYBRD1, CYCS, CYFIP1,
CYLD, CYP1B1, CYRIA, DAAM1, DAP3, DARS1, DBF4, DBI, DBN1, DBNL, DBT, DCAF1, DCAF12, DCAF16, DCC, DCHS2, DCLRE1A, DCTN1, DCTN4, DCUN1D1, DCUN1D3, DCUN1D4, DCUN1D5, DCX, DDHD1,
DDI2, DDX1, DDX17, DDX46, DDX60, DEAF1, DEDD, DENND2B, DENND2C, DENND4A, DENND5B, DENND6A, DEPTOR, DERL1, DERPC, DESI1, DGKA, DGKE, DGKG, DGKI, DHCR24, DHX32, DHX33, DHX36, DHX57,
DIP2A, DIP2B, DIXDC1, DKK1, DKK3, DLAT, DLG1, DLG2, DLGAP2, DLGAP4, DMD, DMXL1, DMXL2, DNAJA1, DNAJB11, DNAJB5, DNAJB6, DNAJC6, DNER, DNM1L, DNMT3B, DNPEP, DOCK1, DOCK5, DOCK7,
DOCK9, DOP1A, DORIP1, DPF3, DPH3, DPP8, DPY19L1, DPY19L3, DPYSL2, DPYSL3, DPYSL5, DRAXIN, DRD1, DSC3, DST, DTNA, DTX3, DUS4L-BCAP29, DUSP14, DUSP19, DUSP5, DYNC1LI2, DYNC2H1, DYNC2I1, DYNC2I2,
DYRK2, DZIP1, DZIP3, E2F8, ECT2, EDEM3, EDIL3, EDNRA, EDRF1, EEA1, EEF1AKMT2, EFCAB11, EFNA3, EFNA5, EFNB2, EFR3A, EFS, EHBP1, EI24, EIF2AK3, EIF2AK4, EIF2B4, EIF2S1, EIF3B, EIF3E,
EIF3J, EIF3K, EIF4B, EIF4E, EIF4E3, EIF4ENIF1, EIF4G3, EIF5, ELAC2, ELAVL1, ELAVL3, ELF2, ELF4, ELP4, EMD, EML4, EML5, EMP1, EMP2, ENAH, ENC1, ENDOD1, ENPP2, ENSG00000125695, ENSG00000203546,
ENSG00000213204, ENSG00000249773, ENSG00000250264, ENSG00000255330, ENSG00000255339, ENSG00000255508, ENSG00000256500, ENSG00000256646, ENSG00000258064, ENSG00000258529, ENSG00000258539, ENSG00000258790, ENSG00000259522, ENSG00000260272, ENSG00000261147, ENSG00000261832, ENSG00000264058, ENSG00000264187, ENSG00000267303, ENSG00000267618, ENSG00000268173, ENSG00000268361, ENSG00000270149, ENSG00000271741, ENSG00000272647,
ENSG00000272822, ENSG00000272916, ENSG00000282034, ENSG00000283149, ENSG00000283761, ENSG00000283782, ENSG00000283952, ENSG00000284820, ENSG00000284946, ENSG00000284952, ENSG00000285589, ENSG00000285708, ENSG00000285779, ENSG00000285791, ENSG00000285827, ENSG00000285953, ENSG00000285991, ENSG00000288550, ENSG00000288591, ENSG00000288683, ENSG00000288698, ENSG00000289027, ENSG00000289517, ENSG00000289720, ENSG00000291314,
ENTPD6, ENTPD7, ENY2, EOGT, EP400, EPB41L1, EPB41L4A, EPC1, EPG5, EPHA3, EPHA4, EPHA5, EPHA6, EPHA7, EPHB1, EPHB4, EPHB6, EPS15, ERC1, ERCC4, ERCC6L, ERG, ERGIC2, ERLIN2, ERMARD,
ESCO1, ESR1, ESRRG, ESYT1, ESYT2, ETFA, ETV1, EXOC1, EXOC2, EXOC3, EXOC4, EXOC5, EXOC6, EXOC6B, EXOSC9, EXTL1, EZH2, F2RL1, FAABTP, FABP3, FADD, FADS1, FAIM2, FAM107B, FAM117B,
FAM120A, FAM120C, FAM124A, FAM131B, FAM13B, FAM168A, FAM199X, FAM204A, FAM8A1, FAM91A1, FANCA, FANCD2, FANCF, FANCI, FANCL, FAP, FAR1, FARP1, FASTKD2, FASTKD3, FASTKD5, FAT3, FAT4, FBN1, FBN2,
FBXL20, FBXL5, FBXO25, FBXO28, FBXO31, FBXO34, FBXO7, FBXW11, FBXW2, FBXW9, FCHSD2, FCRLB, FDFT1, FDPS, FERMT2, FEZ2, FGD4, FGF1, FGF13, FGFR1OP2, FGL2, FH, FHL2, FILIP1L, FITM2,
FKBP3, FKBP9, FLCN, FLNB, FLRT2, FMC1-LUC7L2, FMN1, FMNL2, FMNL3, FN3KRP, FNDC3A, FNIP2, FOCAD, FOSL2, FOXK2, FOXN3, FOXO1, FOXO3, FOXO3B, FOXP2, FOXQ1, FOXRED1, FRAS1, FRMD4A, FRMD6,
FRY, FRYL, FSD1L, FSTL1, FUBP1, FUT1, FUT9, FZD2, FZD3, G2E3, G6PC2, GABARAPL1, GABBR1, GABPB1, GABRA1, GABRB2, GABRG2, GAD1, GAD2, GAL3ST4, GALNT1, GALNT11, GAP43, GAPVD1, GARS1,
GAS2L3, GATAD2A, GBE1, GDA, GDPD1, GDPD5, GEMIN4, GFOD1, GFPT1, GFPT2, GGA2, GJA1, GLI3, GLIS2, GLMP, GLRB, GLT1D1, GLT8D1, GM2A, GMDS, GMPS, GNAI1, GNAQ, GNB2, GNB4,
GNPAT, GNPNAT1, GNPTAB, GNS, GOLGA2, GOLGA5, GOLPH3, GOPC, GOT2, GPATCH8, GPD1L, GPD2, GPER1, GPHN, GPHRA, GPM6A, GPR137B, GPR139, GPR146, GPR156, GPR173, GPR22, GPR37, GPR75, GPR84,
GPRC5A, GPRIN1, GPX8, GRB2, GREB1, GREB1L, GRIA1, GRIK3, GRIN2A, GRM1, GRM3, GRM5, GRWD1, GSPT1, GSR, GSS, GTF2F2, GTF3C5, GUCY1A1, GUCY1A2, GYS1, H1-10, H2AC7, H2AZ2, H2BC4,
H3-3B, H3C3, H4C6, HABP4, HACD3, HACL2, HAS2, HAT1, HAUS2, HCCS, HCFC1, HDAC1, HDHD3, HEATR1, HEATR5A, HEATR5B, HECA, HECTD2, HECTD4, HECW1, HERC2, HERC3, HERC4, HEY1, HIBADH,
HIF1AN, HINT3, HIVEP1, HIVEP2, HLF, HLTF, HMBOX1, HMCN1, HMG20B, HMGA2, HMGB1, HMGB3, HMGCLL1, HMGN3, HNRNPD, HNRNPF, HNRNPH2, HNRNPM, HOOK3, HOXA5, HOXC11, HP1BP3, HPS3, HPS5, HS6ST2,
HS6ST3, HSF2, HSPA12A, HSPA1L, HSPA4, HSPD1, HSPH1, HTATSF1, HTD2, HTT, ICA1, ID1, IDE, IDH2, IFT52, IFT81, IFT88, IGFBP4, IGSF8, IGSF9B, IKZF4, IL17RA, IL17RD, IL1A, IL2RB,
IL6R, IL6ST, INA, ING3, INIP, INO80B-WBP1, INPP1, INPP4B, INPP5F, INPPL1, INSIG2, INSM1, INTS3, INTS6, INTS7, INVS, IP6K1, IPO8, IPO9, IQCC, IQGAP1, IQGAP2, IRAK3, IRF2BP1, IRF2BP2,
IRX3, ITCH, ITFG1, ITGA7, ITGB8, ITPK1, ITPR1, ITPR2, ITPR3, ITPRIPL2, ITSN1, ITSN2, IVNS1ABP, JADE3, JAG2, JAK1, JAKMIP3, JAM3, JARID2, JAZF1, JOSD1, JPH4, JTB, JUNB, JUND,
KANK1, KARS1, KAT2A, KAT2B, KAT5, KATNAL1, KBTBD11, KBTBD2, KBTBD4, KCNB2, KCNC3, KCNH1, KCNJ3, KCNJ9, KCNQ3, KCNRG, KCTD10, KCTD3, KDM1B, KDM2A, KDM2B, KDM3A, KDM4A, KDM5D, KDM6B,
KIAA0232, KIAA0408, KIAA0586, KIAA0825, KIAA1217, KIAA1549, KIAA1549L, KIAA1586, KIAA2013, KICS2, KIF11, KIF13A, KIF13B, KIF14, KIF16B, KIF1A, KIF1B, KIF21A, KIF22, KIF26A, KIF2A, KIF2C, KIF3B, KIF5A, KIF5C,
KIFC1, KLF7, KLF8, KLHL1, KLHL2, KLHL24, KLHL31, KLHL5, KNL1, KPNA1, KRI1, KRR1, KRT222, KRTAP2-3, KSR2, L1CAM, LACC1, LAGE3, LAMA2, LAMA3, LAMA5, LAMP1, LARP4B, LCORL, LDLRAD4,
LEPROTL1, LGALSL, LGI2, LHFPL3, LIFR, LIMCH1, LIN54, LIN7A, LMBRD1, LMBRD2, LMNB1, LMO3, LMO4, LNPEP, LNPK, LNX1, LOC128092253, LOC128125822, LONP2, LPCAT2, LPIN1, LPIN3, LRBA, LRCH3, LRFN5,
LRMDA, LRP1, LRP12, LRP1B, LRP5, LRP8, LRPPRC, LRRC40, LRRC49, LRRC4B, LRRC4C, LRRC7, LRRC8D, LRRK2, LRRN2, LRSAM1, LSG1, LSM14B, LTAP1, LTN1, LYNX1, LYPD3, LYSMD2, LYST, M6PR,
MACF1, MACROH2A1, MADD, MAGED2, MAGI1, MAGT1, MAK16, MAL2, MAMDC2, MAML3, MAMLD1, MAN1A1, MAN1A2, MAN2A1, MANEA, MANSC1, MAP1A, MAP2, MAP2K1, MAP3K1, MAP3K2, MAP3K20, MAP3K9, MAP4K3, MAP4K4,
MAP4K5, MAP7, MAPK14, MAPK1IP1L, MAPK4, MAPK6, MAPK9, MAPKAPK3, MAPRE3, MARCHF2, MARCHF9, MAST2, MAST4, MAT2B, MATK, MATR3, MBD4, MBD5, MBNL1, MBNL3, MCC, MCFD2, MCM3AP, MCPH1, MDGA2,
MDK, MDN1, ME2, MECOM, MED12, MED14, MED23, MED28, MED6, MEF2A, MEF2C, MEIS2, MELTF, METAP1, METTL25B, METTL3, MFAP1, MFAP3L, MFSD12, MFSD6, MFSD8, MGAT4C, MGAT5B, MGST3, MICAL2,
MICU1, MICU3, MID1, MIGA1, MIGA2, MIMS2, MINDY2, MINDY3, MIS18BP1, MITF, MKRN1, MKRN2, MLIP, MLLT1, MLLT10, MLYCD, MMADHC, MME, MMP16, MMRN1, MMS19, MMUT, MN1, MNAT1, MNT,
MOCS3, MOGS, MON2, MORC3, MORF4L2, MOSPD2, MPC2, MPDZ, MPHOSPH9, MPZL2, MRPL1, MRPL15, MRPL30, MRPL42, MRPL52, MRPS17, MRPS18C, MRPS23, MRRF, MRTFB, MSANTD3-TMEFF1, MSANTD4, MSH2, MSRA, MT2A,
MTA1, MTA3, MTDH, MTG2, MTHFD1L, MTIF2, MTMR2, MTMR6, MTRF1, MTSS1, MYBL1, MYBPC3, MYCBP2, MYEF2, MYH10, MYH14, MYH6, MYL12A, MYNN, MYO1B, MYO5A, MYO5B, MYO5C, MYO6, MYO9B,
MYORG, MYOZ3, MYPN, MYRF, MYT1L, N4BP2L1, NAA15, NAA16, NAA35, NABP1, NADSYN1, NALCN, NANOS1, NAP1L4, NAPB, NARF, NAT10, NAV1, NAV2, NBEA, NBEAL1, NCALD, NCAM1, NCAN, NCAPD3,
NCBP3, NCDN, NCEH1, NCK2, NCKAP1, NCKIPSD, NCOA1, NCOA2, NCOA3, NCOA4, NCOA5, NCOA7, NCOR2, NDC80, NDFIP2, NDRG2, NDRG4, NDST2, NDST3, NDUFA5, NDUFAF7, NDUFB5, NDUFB7, NDUFS1, NDUFV1,
NECAB1, NECAP1, NEDD1, NEDD4L, NEGR1, NEK2, NEK7, NELFB, NELL2, NET1, NEUROD6, NEXMIF, NFATC1, NFE2L1, NFIA, NFKBIZ, NFYB, NGF, NHSL3, NIBAN1, NIPA1, NISCH, NIT2, NKRF, NKTR,
NKX3-1, NLGN1, NLGN4X, NLN, NNAT, NNT, NOG, NONO, NOS1AP, NOVA1, NOVA2, NPHP3-ACAD11, NPLOC4, NPY1R, NR3C2, NR4A3, NR6A1, NRAP, NRBP1, NRCAM, NRDC, NREP, NRP1, NRXN1, NSD2,
NSF, NSMCE4A, NSUN6, NT5C2, NT5DC1, NTMT1, NTN4, NUAK1, NUDC, NUDT1, NUDT12, NUDT3, NUDT4B, NUMB, NUP205, NUP210L, NUP93, NUS1, NXN, NXPE3, NYAP2, NYNRIN, OBSCN, OGDH, OGDHL,
OGFOD1, OGFRL1, OLFM3, ONECUT2, OPA1, OPCML, OPRD1, ORAI2, ORMDL2, OSBPL11, OSGEP, OTUB2, OTUD1, OTUD3, OTX1, OXCT1, OXSR1, P2RX4, P2RY13, P4HA1, PAAF1, PABPC1, PABPC4, PABPC4L, PACSIN2,
PAFAH1B1, PAFAH2, PAG1, PAICS, PAK1, PAK3, PAK5, PALLD, PALM, PALM2AKAP2, PALS2, PAM, PAN3, PANK2, PAPLN, PAPOLG, PAPSS1, PAPSS2, PAQR7, PAQR8, PARN, PATJ, PATL1, PAX9, PAXIP1,
PBK, PBX3, PCDH1, PCDH17, PCDH19, PCDH9, PCDHA1, PCDHA10, PCDHA11, PCDHA12, PCDHA13, PCDHA2, PCDHA3, PCDHA4, PCDHA5, PCDHA6, PCDHA7, PCDHA8, PCDHAC1, PCDHAC2, PCDHB4, PCDHGA10, PCDHGA11, PCDHGA12, PCDHGA2,
PCDHGA3, PCDHGA4, PCDHGA5, PCDHGA6, PCDHGA7, PCDHGA8, PCDHGA9, PCDHGB1, PCDHGB2, PCDHGB3, PCDHGB4, PCDHGB5, PCDHGB7, PCDHGC3, PCDHGC4, PCDHGC5, PCF11, PCGF3, PCLO, PCNA, PCNX4, PCP4L1, PCSK7, PCYOX1, PCYOX1L,
PDCD6IP, PDE1A, PDE1B, PDE2A, PDE3A, PDE4DIP, PDE8B, PDGFA, PDHX, PDIA5, PDK3, PDK4, PDLIM3, PDPK1, PDPR, PDS5A, PDS5B, PDZD8, PEAK1, PEG3, PELI2, PER3, PEX1, PEX12, PEX13,
PEX3, PEX5L, PGAP1, PGBD4, PGGT1B, PGK1, PGM2, PGM2L1, PGM3, PGPEP1, PGRMC2, PHAF1, PHAX, PHF1, PHF12, PHF2, PHF20, PHF20L1, PHF3, PHGDH, PHIP, PHLDA1, PHLPP2, PI15, PI4KA,
PI4KB, PICALM, PIEZO2, PIGO, PIGV, PIK3C2B, PIK3CB, PIK3R2, PIKFYVE, PINX1, PIP4K2A, PIP4K2B, PIP4P1, PIP4P2, PITPNB, PITPNM2, PITRM1, PJA2, PKD1, PKHD1, PKN2, PKP1, PLAA, PLAT, PLCD1,
PLCG2, PLCL1, PLCXD3, PLEKHA3, PLEKHG2, PLEKHG5, PLEKHM3, PLK2, PLK4, PLPPR1, PLPPR4, PLRG1, PLS1, PLSCR1, PLSCR4, PLXNA2, PLXNA3, PLXNA4, PLXNB1, PM20D2, PMPCB, PNISR, PNMA8A, PNRC1, PNRC2,
POGK, POGLUT3, POLA1, POLD2, POLDIP2, POLDIP3, POLI, POLR2C, POLR2K, POLR3A, POLR3C, POMK, POMT1, POR, PORCN, POSTN, POU3F2, PPA1, PPAN, PPFIA1, PPFIA2, PPHLN1, PPID, PPIP5K2, PPM1E,
PPM1F, PPM1H, PPM1K, PPM1L, PPME1, PPP1CB, PPP1R11, PPP1R3D, PPP2R1B, PPP2R2A, PPP2R2B, PPP2R5A, PPP3CB, PPP4R2, PPP4R3B, PPP6R2, PRDM8, PRDX1, PRDX6, PREB, PRELP, PREP, PREX1, PRIM2, PRKAA2,
PRKAB1, PRKAB2, PRKACB, PRKCB, PRKCE, PRKCG, PRKCI, PRKD2, PRKD3, PRLR, PRMT9, PRNP, PRORP, PRP4K, PRR11, PRR13, PRR36, PRR5-ARHGAP8, PRRC2B, PRRG1, PRRG4, PRRT2, PRTG, PRXL2A, PSIP1,
PSMA2, PSMA6, PSMB1, PSME3, PTAR1, PTBP2, PTCH1, PTGR3, PTGS2, PTK2, PTK2B, PTP4A1, PTPDC1, PTPN1, PTPN11, PTPN4, PTPRD, PTPRE, PTPRG, PTPRM, PTPRR, PTPRU, PTPRZ1, PURA, PUS7L,
PWP1, PXDC1, PXK, PYGB, QARS1, QNG1, QRICH1, QSER1, QTMAN, RAB11FIP3, RAB11FIP4, RAB1B, RAB29, RAB2A, RAB33B, RAB40B, RAB5A, RAB6A, RAB6B, RAD17, RAD23A, RAD51, RAD51C, RALA, RALYL,
RAN, RANBP10, RAP1GDS1, RAPGEF5, RAPGEF6, RARG, RASA2, RASGEF1B, RASL10B, RAVER2, RB1CC1, RBBP4, RBBP6, RBBP7, RBFA, RBFOX3, RBM24, RBM26, RBM34, RBM42, RBM4B, RBM5, RBMS1, RBP7, RBSN,
RCAN2, RCBTB1, RCHY1, RCL1, RCOR1, RCOR3, RDM1, RECQL5, REG1A, RELCH, REPS2, RER1, RETREG1, REV1, REXO2, RFC4, RFFL, RFT1, RFTN1, RFX1, RFX3, RFX7, RGCC, RGMB, RGPD6,
RGPD8, RGS16, RGS4, RGS5, RGS7BP, RHBDF2, RHOB, RHOG, RHOQ, RIC1, RIMKLA, RIMKLB, RIMS2, RIN2, RINT1, RIOX1, RIOX2, RLF, RLIM, RMI1, RMND5A, RMP64, RND1, RNF115, RNF13,
RNF130, RNF141, RNF145, RNF146, RNF149, RNF166, RNF175, RNF180, RNF19B, RNF2, RNF20, RNF213, RNF214, RNF216, RNF24, RNF34, RNF44, RNFT1, RNFT2, ROCK1, ROCK2, RP2, RPA1, RPA3, RPAIN,
RPAP1, RPL13A, RPL22L1, RPL26, RPL36, RPL36A-HNRNPH2, RPRD1A, RPS10-NUDT3, RPS6, RPS6KA1, RPS6KA5, RPS6KB1, RPSA, RRM2, RRP9, RSAD2, RTF1, RTL6, RTN1, RTN4RL1, RUNDC1, RUNX1T1, RXRA, RYBP, RYR2,
S100PBP, SACK1B, SACK1H, SACM1L, SAFB2, SALL1, SALL3, SAMD4A, SAR1A, SARS1, SASH1, SATB2, SBF2, SCAF8, SCAI, SCAPER, SCCPDH, SCFD2, SCG3, SCGN, SCML2, SCN1A, SCN8A, SCO1, SCRN3,
SCUBE1, SCYL2, SDAD1, SDC4, SDCBP, SEC11A, SEC16A, SEC22B, SEC22C, SEC23A, SEC61A2, SEC61B, SEC62, SEC63, SECISBP2, SEH1L, SEL1L, SELENBP1, SELENOH, SEMA3B, SEMA3C, SEMA3E, SEMA5A, SEMA5B, SEMA6C,
SEMA6D, SENP1, SENP3-EIF4A1, SENP8, SEPHS2, SEPTIN3, SEPTIN7, SEPTIN9, SERBP1, SERF2, SERPINA1, SERPINE2, SERPINF1, SERTAD4, SESN1, SET, SETD2, SETD5, SETD6, SETMAR, SEZ6L, SF3A3, SF3B1, SFT2D1, SFXN1,
SFXN3, SGCB, SGIP1, SGTB, SH3BP2, SH3BP5, SH3D19, SH3PXD2A, SH3RF1, SHANK2, SHLD1, SHMT1, SIDT2, SIK1, SIK3, SIRT1, SIX4, SKA2, SKIDA1, SKP1, SKP2, SLAIN2, SLC15A2, SLC16A10, SLC16A14,
SLC16A7, SLC17A5, SLC17A7, SLC19A2, SLC1A2, SLC1A3, SLC1A4, SLC20A1, SLC23A2, SLC25A11, SLC25A13, SLC25A15, SLC25A16, SLC25A19, SLC25A24, SLC25A46, SLC26A2, SLC29A1, SLC2A1, SLC2A13, SLC2A4RG, SLC2A8, SLC2A9, SLC30A4, SLC30A7,
SLC30A9, SLC31A1, SLC32A1, SLC33A1, SLC35B2, SLC35F1, SLC35F3, SLC38A9, SLC39A13, SLC39A6, SLC40A1, SLC41A3, SLC44A2, SLC45A3, SLC46A1, SLC4A10, SLC4A4, SLC5A6, SLC60A1, SLC6A1, SLC6A14, SLC6A15, SLC6A8, SLC7A11, SLC7A14,
SLC7A2, SLC7A8, SLC9A2, SLC9A6, SLC9A7, SLC9B2, SLF2, SLIT2, SLITRK1, SLITRK3, SLK, SLMAP, SMAD3, SMARCA2, SMARCAL1, SMARCB1, SMC5, SMC6, SMG7, SMIM18, SMIM3, SMIM48, SMURF1, SMURF2, SNAP91,
SNRNP27, SNRNP40, SNRNP48, SNRPD1, SNTB1, SNTB2, SNUPN, SNX11, SNX12, SNX13, SNX14, SNX16, SNX17, SNX24, SNX30, SNX4, SOAT1, SORBS2, SORCS2, SORCS3, SORL1, SORT1, SOS2, SOX11, SOX21,
SOX7, SPAG9, SPARC, SPARCL1, SPAST, SPATA13, SPATS2, SPATS2L, SPCS2, SPDL1, SPECC1, SPG21, SPIRE1, SPOCK2, SPOP, SPPL2A, SPPL2B, SPPL3, SPRED2, SPRY1, SPRY4, SPTBN2, SPTSSB, SQLE, SRBD1,
SRF, SRGAP1, SRP68, SRPK2, SRRM1, SRRM4, SS18, SS18L1, SSH2, SSH3, SST, ST14, ST6GALNAC1, ST8SIA3, STAG1, STARD3NL, STARD7, STAT1, STC1, STIM1, STK10, STK38, STK38L, STK4, STK40,
STMN2, STOML1, STON1, STON1-GTF2A1L, STRBP, STRN4, STT3B, STUB1, STX16, STXBP3, STXBP5, STYX, SUGP1, SUPT16H, SUSD6, SV2A, SVEP1, SYBU, SYF2, SYNCRIP, SYNE1, SYNGAP1, SYNGR3, SYNJ2, SYNPR,
SYNRG, SYPL1, SYS1-DBNDD2, SYT1, SYT11, SYT14, SYT16, SYT4, SYT6, SYTL2, TACC2, TACC3, TADA2A, TAF11, TAF13, TAF15, TAF1C, TAF4, TAF9B, TAFA2, TAGLN3, TAMM41, TANC1, TANC2, TAPT1,
TARS1, TASOR, TAX1BP1, TBC1D1, TBC1D14, TBC1D22B, TBC1D23, TBC1D24, TBC1D25, TBC1D30, TBC1D31, TBC1D4, TBC1D9, TBCCD1, TBCE, TBCK, TBK1, TBP, TBX3, TCAIM, TCEA1, TCF12, TDG, TDRD3, TDRKH,
TEAD1, TEAD4, TECPR2, TENM3, TENT4B, TEP1, TERF1, TEX10, TF, TFDP1, TFE3, TFR2, TGFB1I1, TGFB2, TGFBR1, TGIF1, THADA, THAP11, THBD, THBS2, THOC2, THOC5, THRB, THY1, TIA1,
TIAM1, TIAM2, TIMM17A, TIMP3, TIPARP, TIPRL, TLCD1, TLCD3A, TLCD4-RWDD3, TLK2, TLN2, TM2D2, TM4SF1, TM7SF3, TM9SF1, TM9SF2, TMC4, TMED3, TMEFF1, TMEM106B, TMEM116, TMEM117, TMEM120A, TMEM121, TMEM121B,
TMEM126B, TMEM128, TMEM132B, TMEM135, TMEM144, TMEM14C, TMEM158, TMEM170A, TMEM182, TMEM183A, TMEM205, TMEM235, TMEM236, TMEM248, TMEM255A, TMEM265, TMEM268, TMEM47, TMEM50A, TMEM59, TMF1, TMOD2, TMPPE, TMTC1, TMTC4,
TMX2-CTNND1, TNFAIP1, TNFRSF11B, TNFRSF12A, TNFRSF21, TNFSF10, TNKS, TNKS2, TNPO3, TNR, TNXB, TOGARAM1, TOM1L1, TOM1L2, TOMM20, TOMM70, TOP1, TOX, TP53, TP53BP1, TP53INP2, TP53RK, TPD52L1, TPM4, TPP1,
TPP2, TRAF3IP2, TRAF4, TRAF7, TRAK1, TRAK2, TRAM2, TRAPPC11, TRAPPC2, TRAPPC8, TRIB2, TRIM2, TRIM23, TRIM32, TRIM33, TRIM37, TRIM39, TRIM39-RPP21, TRIM44, TRIP12, TRIT1, TRMT10A, TRMT1L, TRO, TRPC1,
TRPC4AP, TRPC5, TRPM3, TRPM7, TRPS1, TSNAX, TSPAN12, TSPAN13, TSPAN2, TSPAN5, TSPYL5, TSTD2, TTC17, TTC28, TTC3, TTC39A, TTC39B, TTLL11, TTLL5, TTLL7, TTN, TUBB4B, TUBB6, TUBGCP4, TUG1,
TULP4, TUT1, TVP23B, TVP23C, TVP23C-CDRT4, TXN, TXNL4B, TXNRD1, U2SURP, UAP1, UBA1, UBA2, UBA52, UBA6, UBAP2, UBAP2L, UBE2B, UBE2E2, UBE2H, UBE2K, UBE2Q1, UBE2V2, UBE2W, UBE3C, UBL3,
UBLCP1, UBN2, UBQLN4, UBR2, UBR7, UBXN2B, UBXN4, UFM1, UFSP2, UGGT1, UHRF2, ULK1, ULK2, ULK4, UNC13C, UNC5A, UNC5D, UPF1, UPF3A, UPF3B, UQCC1, UQCR10, UQCRB, UQCRC2, UROD

microRNA: hsa-miR-320b
